# PMC9528698-NIHMS1835045-supplement-Supp Table 24.Xlsx-Control TTN-Gene TTN

Organism: Homo sapiens
Source: Enrichr library Rummagene kinases
Set type: gene sets mined from supplementary tables of open-access papers
Resource: https://rummagene.com/

Genes (890):
A4GALT, ABT1, ACADVL, ACP2, ACTB, ACTG1, ADA, ADAMTS4, ADAMTS5, ADAMTS9, ADCY4, ADCYAP1R1, ADH1A, ADH1B, ADH1C, ADRB1, ADRM1, AGBL1, AGPAT2, AGT, AKR1A1, AKR1B1, ALG3, ALKBH2, ALPK2,
AMPD1, ANAPC1, ANGPT2, ANGPTL4, ANKRD37, ANXA5, AOC3, AP2M1, AP2S1, APEX1, APOD, APOE, APRT, AQP1, ARAF, ARF5, ARF6, ARFIP2, ARFRP1, ARHGAP29, ARHGDIA, ARID3A, ARID5A, ARL16, ARL6IP5,
ARPC1B, ARPC5L, ASAH1, ATAD3A, ATAD3B, ATAD3C, ATG101, ATP1B1, ATP1B3, ATP2C2, ATP5F1D, ATP5ME, ATP5MK, ATP6AP1, ATP6AP2, ATP6V0B, ATP6V0D1, ATP6V1F, ATP6V1G1, AUP1, AURKAIP1, AXL, B2M, B3GAT2, B4GALNT1,
BAD, BANF1, BANK1, BASP1, BCAM, BCAP31, BCKDK, BCL3, BCS1L, BGN, BHLHE40, BICDL1, BIN3, BMX, BOLA3, BPGM, BRIX1, BRK1, BRMS1, BSG, BTBD19, BTF3, C1GALT1C1, C1QBP, C1R,
C1S, C3, C7, CALHM2, CALM3, CALN1, CAV1, CAVIN2, CAVIN3, CBR1, CBX6, CCDC124, CCDC74A, CCDC74B, CCDC85B, CCL2, CCND1, CCR10, CCT6A, CD151, CD248, CD2BP2, CD44, CD63, CD9,
CDC37, CDC42EP1, CDC42EP2, CDH20, CDK2AP2, CEBPB, CENPT, CENPX, CFAP410, CFD, CFL1, CHPF2, CHRAC1, CHRD, CHST2, CHST9, CHSY1, CIB1, CISD3, CKAP4, CLIC1, CLNK, CLSTN3, CLTB, CMTM8,
CNP, CNTNAP5, COA3, COASY, COL15A1, COL1A1, COL3A1, COL6A2, COMTD1, COPS6, CORO1B, CORO2B, COX7A2, COX7A2P2, COXFA4L2, CREB3, CRIP2, CRISPLD2, CSF1, CSF1R, CSMD1, CSRNP1, CST3, CTSA, CTSC,
CUTA, CXCR4, CYB5R3, CYBA, CYC1, CYGB, DAD1, DCN, DCTN6, DDA1, DDAH2, DDIT3, DDIT4, DDT, DDTL, DDX39A, DGKI, DISC1, DNAJB9, DPAGT1, DPM2, DPP6, DRAP1, DTX3, DUS2,
DXO, EBNA1BP2, ECE1, ECM1, EDA, EDF1, EEF1A1, EEF1A1P5, EEF2, EFCAB5, EHD2, EID1, EIF3G, EIF3I, EIF4A1, EIF4A3, EIF5A, EIF5AL1, ELOB, ELOF1, EMC6, EMD, EMILIN1, EML3, EMP3,
ENO1, ENO2, ENPEP, ENTPD2, EPHA2, EPHX1, ERH, ESAM, FABP5, FABP5P3, FAM110B, FAM20A, FAM43A, FAM50A, FARSA, FAU, FBLIM1, FBXL15, FBXW5, FERMT3, FHOD1, FJX1, FKBP10, FKBP14, FKBP2,
FKBP8, FLT3, FLYWCH2, FTH1, FTL, FXYD5, FYRD1, G0S2, GABBR2, GADD45B, GAPDH, GAS1, GATM, GCLM, GET3, GGACT, GGT5, GLA, GNB2, GNG11, GPAA1, GPAT2, GPER1, GPX3, GRIK1,
GRIN3A, GRINA, GRN, GSS, GSTK1, GSTP1, GTF3C4, GTPBP3, GUK1, H1-0, H1-2, H2AC4, H2AC8, H2AZ1, H3-3A, H3-5, HACL2, HAPLN3, HCFC1R1, HES1, HGF, HIC1, HILPDA, HINT2, HMBS,
HNRNPA0, HNRNPA1, HNRNPA1L2, HNRNPA1L3, HNRNPH2, HOOK2, HOXB2, HRH2, HSD17B10, HSP90AB1, HSP90AB3P, HSPA1B, HSPA5, HSPB1, HSPBP1, HTRA2, HYAL2, IDH3B, IDH3G, IER5L, IFI27, IFI27L1, IFI27L2, IFIT3, IFITM2,
IFITM3, IFRD2, IGFBP5, IGFBP6, IKBIP, ILF2, IMP4, IMPDH2, INAFM1, INSRR, IRF1, IRF2BPL, ISG15, ISOC2, ISYNA1, ITGAL, ITPKB, ITPRID1, JMJD8, JOSD2, JTB, JUNB, KANK3, KAZN, KCNC4,
KCNJ6, KCNJ8, KCNQ1, KCNV2, KIFC3, KLF10, KLHDC8B, KNG1, L3HYPDH, LAMTOR1, LAMTOR5, LAPTM4A, LARP6, LDHA, LGALS1, LGALS2, LGALSL, LINGO2, LMNA, LRCH4, LRP1B, LRP4, LRRC32, LRRC9, LSAMP,
LSM1, LSM10, LSM4, LSM7, LY6E, LYSMD2, M6PR, MAF1, MAGED2, MAGEH1, MAP1A, MAP3K19, MAP3K8, MAPT, MARCKS, MATCAP1, MBD3, MCC, MCFD2, MCRIP1, MEF2C, MEST, MFGE8, MGAT3, MGLL,
MGP, MGST1, MICALL2, MICOS10-NBL1, MICOS13, MID1IP1, MIDN, MIEN1, MKRN3, MLF2, MMP14, MNDA, MOB4, MOV10, MPDU1, MPG, MRGPRF, MRPL14, MRPL24, MRPL28, MRPL32, MRPL51, MRPL55, MRPS21, MRPS34,
MRTO4, MSC, MT-ND2, MT1X, MT2A, MTCH1, MTX1, MTX3, MUS81, MVP, MXRA8, MYBBP1A, MYDGF, MYG1, MYH13, MYH6, MYL6, MYL9, MYO10, NAB2, NABP1, NACA, NALF1, NAT9, NAV1,
NAXE, NBL1, NDUFAF3, NDUFB1, NDUFB7, NDUFS7, NDUFS8, NELFE, NEURL1, NGF, NHERF2, NHP2, NHSL2, NID2, NIP7, NOP10, NOP16, NOP53, NOTCH3, NPC2, NRG3, NRSN2, NT5DC2, NUDT22, NUPR1,
NUTF2, OAF, OAZ2, OCEL1, OLFM2, OOEP, ORMDL2, OS9, OSBPL10, OSMR, OST4, OTUB1, OXA1L, P3H4, P4HB, PACSIN3, PAM16, PANK4, PCBP1, PCDH11X, PCDH11Y, PCIF1, PCOLCE, PDE10A, PDE7B,
PDGFRB, PEA15, PEX16, PFDN2, PFDN5, PFDN6, PFN1, PGRMC1, PHF5A, PHGDH, PHKG2, PHPT1, PI15, PIH1D1, PIK3C2G, PIP4K2C, PIP4P1, PITPNC1, PKM, PLA2G2A, PLAC9, PLCB3, PLCH1, PLEKHA4, PLEKHA6,
PLEKHA7, PLEKHG3, PLIN2, PLIN3, PLK3, PLP2, PLTP, PMM1, PNKP, PNMA1, PNRC1, POLD2, POLR1F, POLR2J, POLR2J2, POLR2J3, POLR2K, POLR2L, POLR2M, PPA1, PPIB, PPP1CA, PPP1R14A, PPP1R16A, PPP1R18,
PPP1R3C, PPP4C, PQBP1, PRDX1, PRDX4, PRELID1, PRKCSH, PRMT1, PROS1, PRR13, PRUNE2, PSAP, PSMA4, PSMA7, PSMB1, PSMB3, PSMB4, PSMB5, PSMB6, PSMC3, PSMC4, PSMC5, PSME1, PTDSS1, PTGES2,
PTGIR, PTMA, PTMS, PTP4A3, PTPA, PTPRE, PTPRO, PUF60, PYHIN1, PYURF, QPCTL, RAB26, RAB34, RAB3D, RAB5IF, RAB6B, RABAC1, RACK1, RAD23A, RAI14, RAN, RANBP1, RAPGEFL1, RARA, RARRES1,
RASD2, RASSF1, RBFOX1, RBM42, RCC1, RCN1, RCN3, RELB, REV3L, RGS16, RGS3, RHBDD2, RHOC, RHOG, RHOT2, RIC8A, RNASE1, RNF139, RNF167, RNF181, RNF212B, RNF24, RNF5, ROBO2, RPL10A,
RPL11, RPL12, RPL13, RPL13A, RPL14, RPL15, RPL18, RPL19, RPL21, RPL22L1, RPL23, RPL23A, RPL27, RPL27A, RPL28, RPL29, RPL3, RPL31, RPL32, RPL34, RPL35A, RPL36, RPL36A, RPL36AL, RPL37A,
RPL37AP8, RPL38, RPL4, RPL6, RPL7, RPL7A, RPL8, RPLP0, RPLP0P6, RPLP1, RPLP2, RPS11, RPS12, RPS13, RPS14, RPS15, RPS15A, RPS16, RPS18, RPS19, RPS19BP1, RPS2, RPS20, RPS23, RPS24,
RPS25, RPS27, RPS27A, RPS28, RPS29, RPS4X, RPS5, RPS6, RPS6KL1, RPS7, RPS8, RPS9, RPSA, RPSA2, RRAGA, RTL8A, RTL8B, RTL8C, RUVBL2, S100A10, S100A11, S100A4, S100A6, SCAND1, SDC2,
SEC24D, SEC61B, SEC61G, SELENOK, SELENOM, SEMA3A, SEPTIN6, SEPTIN9, SERF2, SERPINF1, SERPING1, SERPINH1, SERTAD3, SF3B5, SF3B6, SGMS2, SH2D3C, SH3BGRL3, SH3GL2, SH3PXD2A, SHC4, SHISA5, SHMT2, SIGIRR, SIRT6,
SKIC2, SLC12A7, SLC24A2, SLC25A39, SLC25A5, SLC29A1, SLC2A14, SLC2A3, SLC2A4, SLC2A6, SLC35B2, SLC35F2, SLC39A1, SLC39A13, SLC39A7, SLC3A2, SLC47A1, SLC47A2, SLC4A3, SLC52A1, SLC52A2, SLC60A1, SLC6A9, SLC7A5, SMDT1,
SMIM10L1, SMYD1, SNAPIN, SNCG, SNRPB, SNRPB2, SNRPD1, SNRPD2, SNTG1, SNX17, SOCS3, SOCS5, SORCS1, SPDYE4, SPNS1, SPON2, SPRY1, SREBF1, SRPRB, SRPX, SRPX2, SSNA1, SSR2, SSR4, SSTR2,
ST3GAL5, ST8SIA1, STARD8, STING1, STPG2, STX4, SUMO3, SUSD2, SYDE1, SYNPO2, TAGLN2, TBC1D22B, TBCB, TBCC, TBX3, TBXAS1, TCEAL1, TCEAL8, TCEAL9, TCIRG1, TECR, TEX14, TF, TFPI, TGFB1I1,
TGFBI, THBS4, THOC6, TIMM13, TIMP1, TINAGL1, TINF2, TLNRD1, TM4SF1, TMA7, TMA7B, TMED2, TMED9, TMEFF2, TMEM106A, TMEM115, TMEM132D, TMEM147, TMEM160, TMEM165, TMEM214, TMEM219, TMEM258, TMEM38A, TMSB10,
TMUB1, TNFRSF12A, TNFRSF19, TNFRSF1A, TNFRSF1B, TNIP2, TOB1, TOMM40, TP53I11, TPGS1, TPI1, TPM2, TPPP3, TPRG1, TRAPPC1, TRAPPC2L, TRIR, TRMT112, TRPC3, TSEN34, TSPAN15, TSPO, TSSC4, TTC7A, TTYH1,
TUBA1A, TUBA1B, TUBB, TUBB2A, TUBB4B, TUBG1, TUFM, TUSC2, TXNRD1, UBA52, UBASH3B, UBB, UBL5, UBQLN2, UBXN1, UQCC3, UROD, USP39, VASN, VASP, VIM, VMA12, VSIG2, VSIR, WDR18,
WDR45, WDR46, WDR54, WDR55, WDR74, WDR77, YBX1, YIF1A, YWHAH, ZFAND2B, ZFP36, ZNF219, ZNF22, ZNF385A, ZNF521

Study: PMC9528698
